Rhabdomyosarcoma
Homo sapiens, Enrichr library GeDiPNet 2023

Set type: genes associated with a disease
Resource: http://gedipnet.bicnirrh.res.in/

Genes (26):
ALK, BRCA1, BUB1, BUB1B, BUB3, CEP57, CNR1, DICER1, FGFR4, HRAS, IGF2, MC1R, MLH1, MSH2, MSH6, MYOD1, NBN, NF1, NRAS, PMS2, PTCH1, PTMA, SLC67A1, TIMM10, TRIP13,
VEGFA
